GO term: laminin-3B32 trimer
Species: Bos taurus
Database: Gene Ontology annotations
Description: A laminin complex composed of alpha3B, beta3 and gamma2 polypeptide chains.
Identifier: GO:0061801
Synonyms: laminin 3B32 complex; laminin-5B complex
Parent terms: is a laminin trimer
Aspect: cellular component
Evidence codes: IEA electronic annotation

Genes annotated directly (3):
- LAMB3 (laminin subunit beta 3): part of, IEA
- LAMC2 (laminin subunit gamma 2): part of, IEA
- LAMA3 (laminin subunit alpha 3): part of, IEA
